Organism: Homo sapiens
Source: MSigDB 2026.2.Hs, GO molecular function

Members (74):
- ANO1 (anoctamin 1)
- ANO10 (anoctamin 10)
- ANO2 (anoctamin 2)
- ANO3 (anoctamin 3)
- ANO4 (anoctamin 4)
- ANO5 (anoctamin 5)
- ANO6 (anoctamin 6)
- ANO7 (anoctamin 7)
- ANO8 (anoctamin 8)
- ANO9 (anoctamin 9)
- APOL1 (apolipoprotein L1)
- AQP6 (aquaporin 6)
- BEST1 (bestrophin 1)
- BEST2 (bestrophin 2)
- BEST3 (bestrophin 3)
- BEST4 (bestrophin 4)
- BSND (barttin CLCNK type accessory subunit beta)
- CFTR (CF transmembrane conductance regulator)
- CHGB (chromogranin B)
- CLCA1 (chloride channel accessory 1)
- CLCA2 (chloride channel accessory 2)
- CLCA4 (chloride channel accessory 4)
- CLCC1 (chloride channel CLIC like 1)
- CLCN1 (chloride voltage-gated channel 1)
- CLCN2 (chloride voltage-gated channel 2)
- CLCN3 (Cl-/H+ antiporter 3)
- CLCN4 (Cl-/H+ antiporter 4)
- CLCN5 (Cl-/H+ antiporter 5)
- CLCN6 (Cl-/H+ antiporter 6)
- CLCN7 (Cl-/H+ antiporter 7)
- CLCNKA (chloride voltage-gated channel Ka)
- CLCNKB (chloride voltage-gated channel Kb)
- CLIC1 (CLIC family member 1)
- CLIC2 (CLIC family member 2)
- CLIC3 (CLIC family member 3)
- CLIC4 (CLIC family member 4)
- CLIC6 (CLIC family member 6)
- FXYD3 (FXYD domain containing ion transport regulator 3)
- GABRA1 (gamma-aminobutyric acid type A receptor subunit alpha1)
- GABRA2 (gamma-aminobutyric acid type A receptor subunit alpha2)
- GABRA3 (gamma-aminobutyric acid type A receptor subunit alpha3)
- GABRA5 (gamma-aminobutyric acid type A receptor subunit alpha5)
- GABRB1 (gamma-aminobutyric acid type A receptor subunit beta1)
- GABRB2 (gamma-aminobutyric acid type A receptor subunit beta2)
- GABRB3 (gamma-aminobutyric acid type A receptor subunit beta3)
- GABRD (gamma-aminobutyric acid type A receptor subunit delta)
- GABRE (gamma-aminobutyric acid type A receptor subunit epsilon)
- GABRG2 (gamma-aminobutyric acid type A receptor subunit gamma2)
- GABRG3 (gamma-aminobutyric acid type A receptor subunit gamma3)
- GABRP (gamma-aminobutyric acid type A receptor subunit pi)
- GABRQ (gamma-aminobutyric acid type A receptor subunit theta)
- GABRR1 (gamma-aminobutyric acid type A receptor subunit rho1)
- GABRR2 (gamma-aminobutyric acid type A receptor subunit rho2)
- GABRR3 (gamma-aminobutyric acid type A receptor subunit rho3)
- GLRA1 (glycine receptor alpha 1)
- GLRA2 (glycine receptor alpha 2)
- GLRA3 (glycine receptor alpha 3)
- GLRB (glycine receptor beta)
- MFSD8 (major facilitator superfamily domain containing 8)
- OCA2 (OCA2 melanosomal transmembrane protein)
- PACC1 (proton activated chloride channel 1)
- SLC17A6 (solute carrier family 17 member 6)
- SLC17A7 (solute carrier family 17 member 7)
- SLC17A8 (solute carrier family 17 member 8)
- SLC1A4 (solute carrier family 1 member 4)
- SLC1A7 (solute carrier family 1 member 7)
- SLC26A11 (solute carrier family 26 member 11)
- SLC26A7 (solute carrier family 26 member 7)
- SLC26A8 (solute carrier family 26 member 8)
- SLC26A9 (solute carrier family 26 member 9)
- TMC4 (transmembrane channel like 4)
- TTYH1 (tweety family member 1)
- TTYH2 (tweety family member 2)
- TTYH3 (tweety family member 3)

Set: GOMF_CHLORIDE_CHANNEL_ACTIVITY
chloride channel activity
Exact source: GO:0005254
